# SPZ1 (spermatogenic leucine zipper 1)

Organism: Homo sapiens
Source: ChEA3 tissue library, cervix
Content: genes co-expressed with the factor in samples of this tissue

Co-expressed genes (300):
OR5BR1P, HMGN1P19, BUD31P1, LARP7P4, OR7A3P, OR9G9, RP11-386B1.1, TSPY17P, CLUHP8, RP11-72J9.1, OR5M8, PNPT1P2, OR52A4P, SNX33P1, RP11-133N21.12, PIGFP3, LL22NC03-22A12.9, KRTAP9-8, ARF1P1, CTD-2045M21.1, MTND6P16, RP11-843B15.3, OR2L9P, LAMTOR3P1, RP11-597A11.3,
KRTAP12-2, AK6P1, AC009500.2, NDUFS5P3, AC004941.5, UGT2A3P7, AC004911.2, HSPE1P16, RP11-304C12.4, TSPY2, RP11-10F11.4, TPD52L3, RP11-659P15.2, SEC63P2, RP11-536C10.14, CNOT4P1, RP11-16O13.1, AC007568.1, TUBB1P1, RP11-506K19.2, RP1-172B20.6, RP11-1166P10.7, PRELID3BP8, AMELX, KCTD10P1,
RP11-395I6.1, SLC16A14P1, CT47A11, LDHAL6EP, PROS2P, REXO1L12P, RP11-861L17.2, AC006262.11, RBMX2P5, CTD-2008P7.7, WASF1P1, HIGD1AP18, OR2M7, NKX6-3, RP11-313E19.1, RPEP1, AC007551.2, RP11-41L14.1, CTC-451A6.5, RP11-822E23.3, RP1-91J24.1, ADAM20P2, NARS1P2, OR4C4P, MTCO1P54,
CTB-88F18.2, OR1L3, RP11-434H6.2, FRG2LP, MTND5P20, AC006160.8, CTD-2057J6.1, MTND2P22, NDUFA3P1, HMGN3P1, CICP10, TNFRSF11B, RP11-397G17.1, AC084121.17, OR6C5P, AC062022.1, SLC25A51P3, RP11-46P12.1, MRGPRG, CTD-2377D24.2, PWWP2AP1, RP11-816B4.1, CACYBPP3, CNR1, RP11-45H22.2,
AC111200.7, PDX1, RP1-290F12.3, RP11-64C12.9, MICC, OR2L2, GPR119, OR4D5, RP11-56P9.11, RP11-803A13.1, RP11-676F20.2, RPS12P15, PCDH8P1, FAM90A16, FAM90A9, RP11-393M18.5, FAM133A, AMBN, TRDV3, NELL2, MIA-RAB4B, CTD-2313N18.8, OR4D7P, SNRPGP6, CTD-2012B7.1,
RP11-618I10.2, ATP6V1G3, AC006499.6, RP11-146F11.3, CDCA4P1, TAAR9, PROC, DYNLL1P6, RNFT1P2, ELL2P2, AC015922.7, AKR1C2, AC011742.3, H2AB3, CTD-2593A12.2, RP4-641G12.3, XXBAC-BPGBPG34I8.1, MYOD1, OR2AK2, CST9, RPS27P1, TDRD15, PRM3, RP11-490P13.2, RP1-28C20.1,
RP11-570J4.2, CIR1P2, MAP7D2, AC024162.2, FTLP13, WBP1LP7, RP11-175I17.6, TBX15, AC010492.4, NF1P5, RP13-644M16.1, SSU72L3, CST9L, NXPH2, RP11-665C16.8, RP11-72K17.2, ARMCX2, RP11-704M14.2, FAM13C, PRR9, DLX5, PRPS1P1, OR10N1P, CTB-14A14.2, FTH1,
RP11-372E1.7, HELT, NPHS2, EPHX1, GARS1P1, LSM3P4, AC079987.2, FOXI1, OCA2, AC009477.7, RP11-662I13.1, RP11-744J10.2, OR8Q1P, RP11-359M6.2, FEV, NCOR1P3, MORF4L1P4, TOMM22P6, PRAMEF7, RP11-342L8.2, MAPKAPK5P1, RPL35P8, RPSAP50, CTB-56J15.1, LHX9,
RP11-380I10.2, SMCO4P1, CTSL3P, OR13C7, PRAMEF22, TGIF2P1, CTB-127M13.1, AF146191.6, RP11-432M8.12, CHST8, AP000889.2, CTD-2335L22.6, LA16C-2F2.5, LA16C-60G3.5, NF1P3, OR7D1P, RP11-1277H1.3, RP11-340I6.4, RP11-468N14.10, RP11-61K20.1, RP11-94P11.3, SSU72L1, RP11-88E18.1, LONRF2P1, OR4M1,
RP11-277J24.1, RP11-125O5.2, AC004866.3, RP11-726G23.2, AC027612.4, FAM90A8, SLITRK4, ANO3, KRTAP19-8, RP11-232D9.2, OR2H5P, RPL9P33, RP11-609L23.2, RP3-492P14.2, SLAIN1, NKX3-2, EFNA5, AC006538.4, AF228730.5, AC073325.2, GABRB1, RP3-481A17.1, TEKTL1, SALL4P5, RP11-746P2.5,
RP11-708J19.3, CTC-512J12.7, RP1-127L4.10, USP24P1, EN1, HMX2, NUTF2P2, RP11-535E8.2, ATP5PBP7, RP11-345F18.1, PSMA8, OR11I1P, AC009286.1, GTF2IP3, HTR2C, RP1-63P18.2, CTB-23I7.1, SPINK6, TUB, GSTP1P1, ABCB10P3, NAT14, EDIL3, PTP4A1P3, RAX,
RARRES2P6, CTD-2593A12.4, CFL1P6, CCDC106, VCX3A, AC006987.6, OR2W2P, IZUMO3, HMGN1P4, C4orf51, RP11-31K23.1, CTC-295J13.3, RP11-432L12.1, ACAT2, SIGLECL1, LKAAEAR1, RP11-191A15.4, SOX3, OR8A3P, KIAA0930, RP11-274B21.5, BARHL2, RP11-144O23.8, IGHV2OR16-5, CNGA4
